Organism: Homo sapiens
Source: Enrichr library DisGeNET
Set type: genes associated with a disease
Resource: https://www.disgenet.org

Genes (259):
MIR494, CDKN2A, MIR23A, RASSF1, TUSC2, VEGFA, SPZ1, MIR126, HPSE, RARB, GSTM1, CHRNA4, MIR29C, EPCAM, GRAP2, ST14, ZEB1, SOCS3, FOXP3, SSAV1, SLC22A3, BIRC2, MIR192, RASSF5, MIR652,
EGF, BMAL1, EMX2, TNIP1, ASS1, SLC25A16, FSD1, CASP3, PRKAA2, EPHB2, MMP7, CD47, MIR625, PROCR, MCL1, CYP1A1, EID1, CALB2, APRT, PDPN, FSD1L, RAMP3, MCTS1, MTAP, ADM,
PAPPA, RAD23B, ANXA5, MAPK13, F2R, EGFR, BAX, AIMP2, MAPK8, IFNA13, JUN, ATIC, PEA15, CXCL8, SP1, EIF6, CD44, MCAT, TNF, CDK1, MTA1, EPHA2, MIR497, MTA2, DNMT1,
DDX46, IFNB1, PIK3CA, VIM, MTOR, STMN1, SDHC, CASP8, PLXNA1, MIR34A, GLI1, CDH2, MGMT, PTPRC, LBR, MET, BAP1, GSTM2, CMA1, SOD2, SETD2, PDGFRB, MAGT1, CRK, KAZALD1,
CUL1, PIK3CD, IL2RA, MMP9, PVT1, MDM2, CD74, POMC, CTAG1A, ANGPT1, PEBP1, TERT, ALDH1A3, PLAT, PPP1R15A, IAPP, DDX51, CD274, NR1I2, CXCL12, MT-CO2, SFRP4, BCL2L1, SULF1, DNAJA1,
RAMP2, PIK3CB, MSLN, SLC16A3, BMS1, HGF, MIR223, TM7SF2, ACACA, FOLR1, CXCR4, IFNA2, NDC80, DCLK3, ALDH1A2, ABCC5, SMO, TNC, CCAR1, NAT2, MYO1A, MAPK14, GAS5, MYO18B, CRISP2,
DPP4, CD38, FGFR1, XIAP, MMP14, IFNA1, ZIC1, THBS1, LMNA, MIR145, DHX16, EFNB2, RNF19A, PUF60, KDM6B, MAD2L1, AKT1, IFNA17, L1CAM, ISG20, MIR27A, SPHK1, HTC2, XRCC1, SLC52A2,
SLC16A4, SPP1, PTGS2, KDM6A, PRSS55, OSM, IGFBP4, CDKN2B, ESR2, KRT19, SEMA3C, CDKN3, CXCL10, MIR34B, IFN1@, KDR, AHSA1, IRS1, PARP1, TBXAS1, SIM2, TYMS, POLDIP2, POU5F1, HIF1A,
ICAM1, REN, PROM1, SST, CSF1R, AQP1, STAT1, CTAG1B, BIRC3, COL1A2, STAT3, PLAU, MYC, SEMA6A, CLOCK, RET, CFLAR, ALPI, GDE1, SFRP5, ADA, MUC1, PWAR1, PRKAB1, PRKAA1,
CIB1, CLTA, CD46, IL6, PIK3CG, IGF1, BBS1, DPP10, SLC16A1, CDKN1B, ABCG2, BIRC7, CUL4A, EFNA1, PARK7, SETDB1, ITGA7, SPHK2, GUCY2D, WNT2, FZD4, TP53, MIR193A, F3, MAPK1,
HAPLN1, FUS, BIRC5, ATN1, SOCS1, SEMA6D, SSTR4, BCL2, IL24

Set: Malignant Pleural Mesothelioma
